Organism: Homo sapiens
Source: Harmonizome dataset CTD Gene-Chemical Interactions
Set type: chemical
Association: gene-chemical associations by manual literature curation
Measurement: association by literature curation

Genes (7):
ATP7A, CASP3, CASP7, CSF2, EGF, IL6, TRPM2

Set: Monensin
Link: http://ctdbase.org/detail.go?type=chem&acc=D008985
